Organism: Mus musculus
Source: Mouse Genome Informatics, Mammalian Phenotype annotations of single-gene genotypes

Genes whose perturbation gives this phenotype (4):
- Erbb3 (erb-b2 receptor tyrosine kinase 3): Erbb3<tm1Cbm>/Erbb3<tm1Cbm> PMID:9338783; Erbb3<tm2Cbm>/Erbb3<tm2Cbm> PMID:9338783
- Lgi4 (leucine-rich repeat LGI family, member 4): Lgi4<tm1Sjm>/Lgi4<tm1Sjm> PMID:21068328
- Lpin1 (lipin 1): Lpin1<fld>/Lpin1<fld> PMID:2050689
- Sox10 (SRY (sex determining region Y)-box 10): Sox10<tm1Weg>/Sox10<tm1Weg> PMID:11156606; Sox10<Dom>/Sox10<Dom> PMID:11156606

Further genes annotated to more specific terms (34):
- Abcd1 (ATP-binding cassette, sub-family D member 1)
- Adam22 (a disintegrin and metallopeptidase domain 22)
- Adgrg6 (adhesion G protein-coupled receptor G6)
- Arsa (arylsulfatase A)
- Basp1 (brain abundant, membrane attached signal protein 1)
- Chat (choline O-acetyltransferase)
- Chst14 (carbohydrate sulfotransferase 14)
- Cldn19 (claudin 19)
- Dhtkd1 (dehydrogenase E1 and transketolase domain containing 1)
- Dst (dystonin)
- Egr2 (early growth response 2)
- Erbb2 (erb-b2 receptor tyrosine kinase 2)
- Gjb1 (gap junction protein, beta 1)
- Hspg2 (perlecan (heparan sulfate proteoglycan 2))
- Ighmbp2 (immunoglobulin mu DNA binding protein 2)
- Il6st (interleukin 6 signal transducer)
- L1cam (L1 cell adhesion molecule)
- Lama2 (laminin, alpha 2)
- Lama4 (laminin, alpha 4)
- Lamc1 (laminin, gamma 1)
- Large1 (LARGE xylosyl- and glucuronyltransferase 1)
- Lpar1 (lysophosphatidic acid receptor 1)
- Mag (myelin-associated glycoprotein)
- Mpz (myelin protein zero)
- Ngfr (nerve growth factor receptor (TNFR superfamily, member 16))
- Nrg1 (neuregulin 1)
- Pex10 (peroxisomal biogenesis factor 10)
- Pmp22 (peripheral myelin protein 22)
- Pou3f1 (POU domain, class 3, transcription factor 1)
- Prx (periaxin)
- Psap (prosaposin)
- Scarb2 (scavenger receptor class B, member 2)
- Serpine2 (serine (or cysteine) peptidase inhibitor, clade E, member 2)
- Sh3tc2 (SH3 domain and tetratricopeptide repeats 2)

Phenotype: abnormal PNS glial cell morphology
any structural anomaly of non-neuronal cells that form the myelin insulation of nervous pathways, guide neuronal migration during development, and exchange metabolites with neurons
Identifier: MP:0001105
Synonyms: abnormal PNS glia morphology
Parent terms: is a abnormal glial cell morphology
Child terms with annotated genes: abnormal Schwann cell morphology (38)
